PNPO (Homo sapiens): relations recorded in curated interaction databases

PNPO interacts with AGTRAP (IntAct/BioGRID) [PMID 25910212, 32296183]; APP (BioGRID) [PMID 21832049]; ARL6IP6 (IntAct/BioGRID) [PMID 26186194, 28514442, 33961781]; C19orf25 (BioGRID) [PMID 33961781]; CARTPT (BioGRID) [PMID 33961781]; CMTM5 (IntAct/BioGRID) [PMID 25910212]; CTBP2 (BioGRID) [PMID 30585266]; CUL4A (BioGRID) [PMID 30945288]; DERA (BioGRID) [PMID 26344197]; ECE2 (BioGRID) [PMID 26344197]; EEF1AKMT4 (BioGRID) [PMID 26344197]; EEF1AKMT4-ECE2 (BioGRID) [PMID 26344197]; ELAVL1 (BioGRID) [PMID 19322201]; ERP44 (BioGRID) [PMID 26344197]; FBLIM1 (BioGRID) [PMID 35831314]; FBXO25 (IntAct/BioGRID) [PMID 26186194, 28514442, 33961781]; FGB (IntAct/BioGRID) [PMID 28514442, 33961781]; FH (BioGRID) [PMID 26344197]; GMPPB (BioGRID) [PMID 26344197]; HNF4A (BIND) [PMID 14988562]; HNRNPDL (BioGRID) [PMID 35831314]; HOXC5 (BioGRID) [PMID 33961781]; HSPE1 (BioGRID) [PMID 26344197]; LIME1 (IntAct/BioGRID) [PMID 32296183]; LPP (BioGRID) [PMID 22939629].
PNPO interacts with MOK (IntAct/BioGRID) [PMID 26186194, 28514442, 33961781]; MTERF1 (IntAct/BioGRID) [PMID 26186194, 28514442, 33961781]; MTPN (BioGRID) [PMID 33961781]; MYO1C (IntAct/BioGRID) [PMID 26496610]; NIPA2 (BioGRID) [PMID 33961781]; PRCP (BioGRID) [PMID 26344197]; RABIF (BioGRID) [PMID 26344197]; SLC25A32 (IntAct/BioGRID) [PMID 28514442, 33961781]; SPANXN4 (BioGRID) [PMID 33961781]; SRSF2 (BioGRID) [PMID 33961781]; SUGT1 (BioGRID) [PMID 26344197]; TALDO1 (BioGRID) [PMID 26344197]; TANGO2 (BioGRID) [PMID 26344197]; TOLLIP (BioGRID) [PMID 33545068]; TRIM67 (BioGRID) [PMID 36215168]; TULP3 (BioGRID) [PMID 33187986]; TXNRD1 (BioGRID) [PMID 26344197]; ZRANB1 (BioGRID) [PMID 35944360].